Organism: Arabidopsis thaliana
Source: AGRIS AtRegNet (part 1 of 2)

DAP-seq targets, PMID 27203113 (4181):
PLP6, PMT5, AT4G31115, AT4G39720, AT5G50220, AT5G07215, AT2G40050, EC1.5, AT5G28470, AT5G46260, AT5G28615, SKU5, PFA-DSP3, AT1G50732, AT5G24880, AT4G10940, HEXO3, RHA2A, AT5G11930, AT5G59230, AT1G66130, NSP2, SRF3, AT5G10990, NRT2:1,
PABN1, AT2G38260, AT3G27330, PIP5K3, GPT, AT1G56710, CPC, AT1G68526, AT4G15120, AT5G37540, AT1G14010, BTI1, AT5G13100, AT1G22720, AT5G17233, AT5G48655, PRP40B, PIP5K2, SPI, AT1G64020, AT3G55390, AT1G21475, AT1G17820, AT1G75730, AT1G24480,
AT3G17130, SIP4, AT1G51560, PGA4, AT5G16030, PSB28, AT2G45360, AT1G27420, AT2G21130, AT1G66630, AT1G74300, CAB1, SHH1, DD18, AT4G23420, DHAR3, AT2G05680, AT3G19035, AMT1;3, WAG1, PIP1;4, EMB975, LHY, AT3G49140, OFP10,
CPT, AT3G24640, RPN10, AT3G29820, AT1G02020, AT4G25670, AT2G47350, ERF4, HAI1, AT2G30230, MKP1, AT1G34230, AT3G12502, CNGC7, FRO2, AT3G26370, GATL6, AT1G30700, PR-1-LIKE, AT2G41225, AT1G02070, AT5G24155, AT5G10760, AT1G17615, AT1G54310,
LHCB4.3, AT5G28060, TK1b, AT2G03000, AT3G49070, SS1, AT5G53230, NUDT18, MCCA, SPD1, AT1G54095, AT3G17890, PPCK1, AT3G31460, CUC3, PLDGAMMA2, PID2, AT4G27657, AT4G07970, AT3G19430, AT2G46420, MPK20, AT1G07870, GT2, PIP2A,
GATA9, RALFL32, DAW1, MAPKKK17, AT3G16175, STY46, SMT2, AT3G26511, AT5G08680, AT3G11690, AT1G01930, AT5G62770, AT1G23750, M10, FBH3, AT5G27870, AT3G24490, AT3G02530, AT4G01505, ERCC1, AT4G32670, AT5G45200, AT5G24710, AT1G72290, AT5G45660,
AT3G17365, IPT4, AT2G15020, PRR1, NAC076, CBF2, MIR842, RALF23, HTA7, AT2G18340, CYP79C1, UGT84A2, AT5G12940, AT1G61890, FMO GS-OX3, AT1G63950, SD2-5, AT2G23171, TET3, SIP1, EXP3, AT1G61240, P58IPK, SNRK2-8, AT3G59052,
AT4G39790, AT4G11380, AT5G24060, AT1G06980, AT1G54500, AT1G23830, AT1G41810, IAMT1, AT5G04250, YUC10, IKU1, OPT3, AT5G11940, ACS7, AT1G33785, TRM34, AT5G46871, ARA6, AT2G24330, AT3G30737, ARF1, AT4G22790, PYL4, CKX2, AT5G05600,
AT3G19920, PAP14, AT5G61997, AT2G26940, AT1G03030, AT5G17980, AT2G44330, AT2G17590, FMO, AT4G19190, NIMIN-2, AT5G22792, PIP3, BPM6, PSAE-2, AT2G41160, AT1G11145, AT5G07040, ARA12, AT5G24210, PSBR, AT5G35530, BRU6, ST2A, AT1G61260,
SMO1-2, AT4G35380, AT5G13260, AT3G49790, RLK, AT2G32320, AT4G00990, AT5G15175, PI, AT5G66053, RPA70C, ftsh7, MYB117, AT5G02811, AT5G41800, AT5G43150, LHCA4, AT3G58960, AT2G36950, BOR5, TCX2, SCPL49, PDC2, AT2G26695, AT5G02580,
MIR165a, CIA2, AT1G29195, AT2G01610, AT1G40104, DOF4.7, AGT3, CRK41, AT5G66480, AT3G50340, PREP1, AT5G24690, GATA5, SKIP2, PSBO1, AT3G03680, AT3G25400, AT1G41760, AT3G44420, smB, AT4G38700, AT1G50650, AT1G48860, IRX14, AT5G63085,
HLS1, AT3G27910, AE7, AT1G15002, AT2G40095, PRA8, HRD, AT2G36970, RAB1A, OCT5, AT2G40745, AT3G22690, A/N-InvC, AT4G35240, AT3G12340, AT1G52990, AT4G23670, AT4G04632, AT5G16990, AT4G30060, AT2G22335, AT1G26790, AT3G56360, AT5G18920, FER3,
AT1G31150, AT1G16510, AT4G18820, NAP, AT4G35070, PDF2, AT4G06650, BBD1, AT3G60760, AT1G51210, CP1, AT1G61780, KUP5, AT2G24130, AT2G13460, GGP1, AT1G15165, AT3G22490, SUC2, AT3G49950, CLE5, AT3G10020, AT3G22510, AT2G47500, LBD41,
AT2G22890, AT3G13910, GRP2, RLP22, Rap2.6L, AT4G35150, VPS54, AT5G18310, DIC3, CKX4, AT1G07400, CID11, QQS, WNK1, SEC, AT1G33590, AT3G51000, AT2G22790, AT4G10370, AT1G63860, AT4G13245, AT4G24100, CTR1, AT1G26450, AT2G46550,
AT1G15290, AT5G49950, AT2G30550, AT4G16810, ADK, BTS, AT1G62422, AT4G24015, AT2G39170, KICP-02, AOX1A, AT1G36210, AT1G20070, AT3G42434, TOE2, AT2G25260, AT1G72180, AT1G77250, AT1G75090, AT5G66660, AT3G60200, AT3G29550, AT3G17070, RPL27, AT3G56050,
SEC22, AT5G22400, GEA6, AT5G46610, AT1G56060, NF-YC9, AAE3, AT1G03050, HMGB4, AT5G39030, AT3G29175, AT1G03520, BT2, AT1G52320, AT5G50860, BUD2, AT1G32390, AT1G26690, HSC70-1, AT3G16180, AT1G19540, AT5G07020, COR15A, AT1G66190, AT1G19000,
HCEF1, FIP2, AT4G07452, RHA1A, AT3G48510, AT4G08949, GTE7, PHO2, PAL4, AT3G05620, HA2, WRKY17, AT5G60680, DMC1, PPa1, TRFL6, PSBP-1, AT5G57391, AT5G45745, ROH1, RAD4, PP2-A13, AT4G00750, AT5G05250, CRL,
AT3G15180, AT4G03150, PDLP7, IBM1, AT5G36937, AT4G13010, PP2-B15, AT4G33980, CP29, AT5G53048, AT4G06565, KAT3, PAD4, ARP8, AT5G35860, PP2A, SAP, NRT2.2, AAE1, POR C, AT4G27852, NTL8, AT2G46520, AT1G35995, AT1G61795,
CRY3, AT5G45480, RKP, SIM, AT4G06570, SPL7, AT1G23710, IRX15-L, AT1G68500, AT2G25460, AT5G66810, AT3G50290, AT5G63350, AT3G62820, AT4G02940, CIPK12, AUG6, AT5G37220, ATL2, AT5G38790, AT1G69890, RGA1, AT3G50690, AT1G56100, RSH3,
ROPGEF1, NAC067, TEM1, GolS10, GBF3, AT3G20300, AT2G25312, ATL8, AGL21, AT5G16110, ddf2, AT1G47980, TPPG, AT2G37780, AT1G74730, AT5G45280, NF-YB8, AT4G28290, CSLD5, AT1G17500, PRR5, ATERDJ3B, AT2G16220, AT3G03280, AT5G05965,
AT3G01060, AT3G22540, AT1G71980, AT1G79150, AT2G37650, MYB65, GolS3, AT4G32100, AT5G11840, AT1G52140, AT5G22355, AT1G55265, NRPE7, AT2G37870, BASL, CIPK16, AT5G11460, MRPL11, TET15, HB22, TTL1, AT2G17880, AT1G55410, AT2G21237, TCP11,
AT5G52410, CCB3, AT5G23650, KEG, AT3G23700, DFL2, AT2G36030, AT3G27025, AT1G18310, AT4G35850, AT1G33420, AT4G04692, AT1G38131, AT3G47170, LBD16, UBP22, AT2G46787, AT2G14840, AT3G60520, AT5G25430, UGT72B3, WRKY9, CW9, AT5G05282, AT5G64910,
AT1G65820, CYP81D8, AT1G01453, AT5G38670, LOX5, AT2G24545, AT2G01550, AT4G34810, MTM1, CAMBP25, XIH, AT2G32210, BZIP25, AT3G11770, AT1G70209, NTT1, PDX1.2, AT2G37478, AT5G23850, AT1G75620, AGT2, AT1G71695, AT5G46870, AT3G09930, NF-YB5,
AT3G63340, AT1G64385, DOG1, AT1G33350, AT4G09647, AT3G51230, ARF3, AT1G40470, AT4G37380, PTF1, AT5G53588, AT2G14710, AT4G17670, AT1G64470, ATL43, CCR2, AT5G51670, RABG1, AT3G44267, AT4G18940, AT2G39320, AAE17, AT5G15570, AT3G61960, SK19,
ABIL1, AT1G36510, AT2G37730, TRX-M4, THA1, AT1G21940, RABA4a, CYP710A1, AT2G22145, AT1G73170, A/N-InvB, AT3G62590, AT5G36960, AT4G21437, H2AXA, AT1G42430, AT3G53670, AT1G60590, EXPA14, SEP2, AT2G06980, AT1G04000, AT3G14205, AT4G38401, AT2G25625,
AT4G06636, FBS3, AT5G16460, AT1G73950, AT2G29860, COBL6, AT4G07742, MYB77, MAPKKK13, AT3G47610, ABI2, AT5G32925, AT4G19140, AT1G24095, SIEL, AT1G72510, AT2G23790, AT2G14080, PRXR1, AT5G52430, AT4G38070, AAP7, NET3A, GH9B16, AT2G46535,
RCD1, ATATH8, ADT5, MAN7, AT1G57540, ALDH5F1, AT3G51980, PER1, AT2G31130, UGT78D2, CRU3, AT1G78150, PEPC1, AT1G36035, AT5G18350, ARO3, MIR158a, AT3G04650, AT2G47150, AT3G56330, AT3G52230, ETC1, AT3G59490, OSB1, AT4G03010,
AT1G71350, AT5G45428, AT5G58400, AT5G62420, AT5G58800, PG2, AT5G17040, AT2G31271, CAD9, AT2G43220, AT2G11140, MPPBETA, ENDO5, AT5G05280, UVR3, CAM3, AT5G03660, AT2G07811, AT3G43521, AT2G38990, HB30, ACT12, SGS3, IPT3, AT1G68552,
BARD1, AT5G52960, AT5G04960, BRX, AT2G40640, UBC32, AT1G70640, AGO3, cycp3;1, HMA3, SBE2.1, WRKY48, AT3G02960, AT1G07175, AT3G61420, SWEET6, bZIP16, HCF243, AT2G15410, VAG2, UMAMIT17, ERD14, AT5G42570, UGT75B2, AT3G53470,
UMAMIT19, AT5G13090, AT2G47250, AT1G53025, AT1G69570, AT1G64600, BEN1, BRXL4, AT3G50665, UGT71C2, AT1G11380, AT3G60490, AT1G54200, PDLP6, AT1G15490, AT2G36895, AT3G31370, EXGT-A3, DOF2.4, AT3G03150, AT2G38240, CKX3, AT2G48160, SDP6, AT4G36610,
AT3G33555, AT1G30690, SKIP16, AT3G58910, AT4G30830, AT1G25530, AT3G49890, HAE, AT5G35450, AT3G15520, HWI1, ERF12, AT4G27840, AT2G11190, AT1G19650, RNL, AT2G43480, AT2G07200, DOX1, AT1G77520, AT1G64050, AT3G49350, AT4G27720, AT1G15140, CRN,
NHX3, AT3G33118, LOB, AT4G35170, AT3G59480, AT2G42220, AT5G66770, AT4G14500, NAC102, AT5G56840, AT2G25790, GATA13, AT4G17810, PXY, AT3G03400, FDH, AT1G75800, AT1G36440, HGO, AT4G26880, RLP1, AT1G15740, UMAMIT28, AT1G19740, AT3G16300,
ETP1, BAG1, AT3G01850, TRM33, ATG18B, GAUT4, MRH1, AT2G45610, AT1G69480, AT2G28980, AT2G24580, ITPK1, AT3G50651, MYB74, AT1G04040, CYCP4;1, DGK1, TIN1, AT5G49320, AT5G40800, EIF4A-2, PSI-P, CSA1, AT5G19300, AT4G11910,
PIRL9, PSBQ-2, AT5G10070, GCN2, MAPKKK18, CIPK23, AT4G06526, AT1G30740, AT2G40008, SIG4, AT5G45690, MKK10, SOM, NF-YA1, AT2G46810, CAD5, VTI1B, AT2G21960, AT3G31023, AT1G19490, AT4G09432, P4H5, AT1G29660, BAG3, CRF6,
WES1, DDF1, AT3G54390, AT1G02650, GR1, AT3G27970, AT2G29670, FER2, CAX3, AT5G55507, LEJ2, AT1G28135, AT5G61970, AT2G37600, ERF15, AT3G18350, AT4G32090, AT5G38990, AT5G09960, AT1G07590, YUC8, NGA2, AT1G70780, AT1G19840, AT1G48200,
SKP2B, AT4G08895, ERF53, GLX1, AT3G25700, NHX1, PAP9, AT5G48430, ATL6, PHT1;9, AT4G36010, AT5G04310, LYK4, NCED3, AT2G28790, AT1G52000, TCP4, OBP4, COR413-PM1, AT1G31270, PSRP5, AT4G34930, SQE6, DGD1, NPC6,
AT4G15260, GSL1, AT5G59330, GSTU9, LGT8, TPK2, AT5G10150, MYB47, ACX2, ZAT6, AT5G01210, AT4G34630, AT2G42360, HTB9, CMPG1, MPK15, AT3G49220, AT1G12130, AT5G13140, AT1G20110, AT1G76240, AT3G30703, AT1G67785, ARF6, AT5G16090,
AT1G71015, AT3G15350, AT4G24110, TOM2A, HSFA6B, AT5G57790, AT5G05140, WNK3, SHN2, AT4G00030, CXE17, BRG1, AT3G31051, GRP2B, TPPF, AT4G30320, AT2G23060, AT4G14310, AT4G05587, AT1G48720, UNE11, AT2G25720, AT1G47470, AT5G23330, AT2G41990,
AT5G33533, AT1G04560, AT2G37880, AT5G56310, OBE1, DIC2, AT3G01570, FLR1, AT4G32480, AT4G33660, AT4G16660, AT2G22241, STY8, MAPKKK14, AT1G24657, AT5G01260, AT1G14710, AT3G51200, NF-YC2, BGLU43, AT3G05460, AT5G22730, S6K2, AT2G27700, AT5G02430,
ASP3, UBP2, AT4G01870, RD21A, AT4G09160, AT1G71360, AT3G58640, AT4G12680, AT5G40470, PFK2, LIG6, AT1G70280, ZIP2, WRKY60, AT3G61490, AT2G08986, AT4G18660, LCR5, AT3G19274, AT4G07460, BBX16, PHOT1, AT2G44300, AS1, LTI30,
AT4G09745, AT4G13710, LBD1, AT5G64710, AT2G09589, AT3G59580, AT4G10970, AT5G57700, AT5G18850, AT5G19940, AT5G53050, AT1G43570, MYBL2, HCF244, NIT1, AT1G28680, AT2G30380, AT4G21930, AT1G77780, XBAT33, AT3G62097, ACAT2, LBD31, AT1G73875, AT3G14431,
AT4G06534, AT1G80540, AT3G09690, PBS2, AT4G13840, AT1G48840, AT4G20730, MYB94, AT5G53590, AGL99, FIB, CYCD3;1, AT4G01730, AT1G15175, AT4G39420, NAMT1, ARP, GulLO2, AT5G39560, AT5G65100, RLP20, XTH6, AT4G38932, AT5G43830, AK-HSDH I,
ASG4, DHAR1, AT3G24840, AT4G00305, PSAH2, AT4G06648, AT5G22180, RTNLB13, MSH4, AT4G29610, NDA1, AT3G53830, AT5G28280, FAF1, AT5G49130, AT3G02480, AT3G54130, AT3G18060, RE2, AT3G28280, SDC, EDL3, PRE5, AT3G48810, CPZ,
AT4G00700, DRP4B, CIL, AT4G13266, AT5G64980, ERMO2, D27, AT1G62420, MYB11, SPPA, HA3, MYB109, ANAC087, CAF1a, AT1G11070, AT3G42798, AT5G43540, AT3G02390, AT5G06220, KEA4, PDIL1-3, AT2G36090, GulLO5, AT1G48610, AT1G09260,
AT4G38950, TBL11, AT3G19000, AT2G15800, SDG14, AT1G04501, BLOS2, LEA18, APO3, IDH-IV, MYBR1, AT1G72350, AT1G71710, AT2G48130, AT1G76000, NERD, ORP1C, TOC132, DIS2, AT2G19220, GUN5, LHCB2.3, CAP1, AT3G55640, AT4G22217,
COR27, AT1G09730, ALDH22A1, AT4G22580, AT4G30490, AT4G16630, AT3G54680, AT1G18360, AT1G30160, AT2G02400, TBL41, UGT85A2, AT1G68810, AT4G35870, GSTF12, AT5G59070, NRPB3, PnsL2, AT2G25150, AT1G13820, MIR850, AT2G35910, WAVH1, AT5G63168, UCNL,
AT3G32047, AT4G18580, DMR6, AT3G14250, BAS1, AT3G06130, EXO70H3, AT2G46170, PSB27, FD1, ZF3, AT3G32455, AT5G61510, ERF10, AT5G06540, CHX25, NCRK, HB21, AT1G21770, AT1G11920, AT5G45630, AT4G08240, MAF3, AT1G62305, BIP3,
AT4G18920, AT4G38670, AT4G11300, AT1G62370, AIL7, AT1G41750, AT1G79630, GR-RBP1, AT3G09480, HYR1, AT4G04260, AT5G52980, AT5G22470, CIPK15, HMT3, AT5G61120, SHD, ILL6, PGR5-LIKE A, LOG7, AT2G34620, AT1G12080, AT1G80610, SYP23, SPHK1,
HEME1, AT2G46780, AT3G16851, AT1G49350, AT4G08970, AT4G06660, AT5G47180, AT4G30825, PLL3, AGL95, AT2G22805, KINESIN-12B, AT5G47920, AT5G10190, PTAC16, AT2G11610, AT4G39838, GPAT7, AT1G11700, FLP1, AT5G17350, E13L3, AT2G44940, AT1G34630, AT2G28200,
AT4G16640, AT1G54955, RAD23C, AT1G73920, AT1G44510, AT4G00695, AT3G24750, AT3G30456, MPC, MYB86, AT1G52130, AT4G02320, AT1G59740, AT5G18340, AT2G45840, SK5, SBPASE, AT4G31620, AT5G47400, AT4G00170, AT3G47010, AT4G04790, AT3G32387, AT1G63770, AT1G28395,
ACR5, AT4G08033, GLYI7, ARF2, CPI1, AT1G20180, AT1G29870, OCT6, AT5G10980, AT3G61010, UGP3, AT1G33610, LBD40, VIK, DGAT3, AtLEA4-1, E1 ALPHA, AT2G15360, AT4G14315, AT1G68300, AT3G56140, AT3G58830, HDG8, AT2G42290, AT3G13510,
AT3G51750, AT4G09360, AT5G24370, AT1G75740, GATA2, AT3G59850, AT4G37895, AT5G28520, CSLD4, BGAL4, NAC053, SPL, AT1G07920, SWEET8, AT2G36670, TET12, AT3G58450, YUC3, BES1, AT2G47370, VHA-A2, OTP81, XERO1, JAZ6, AT5G44260,
AT2G04680, AT2G37980, Phox2, AAE7, RHS14, AT5G08139, AT2G38905, AT3G22968, AT5G23890, AT3G63233, NGA3, SAMTL, AT4G09890, AT1G75000, AGL36, AT1G50040, AT4G01328, WAG2, AT3G42150, AT5G66940, CA2, AT5G49700, AT1G55820, DWA3, NAC2,
AT1G64065, AT2G19806, AT5G15000, PYE, UNE5, AT5G17795, ABCG8, PCK1, AT5G64220, CRF2, AT2G28730, CAT6, AT3G27360, AT1G19900, AT2G40680, AT4G20250, AT3G25240, BETA-TIP, AT1G76600, WEB1, SAC9, CRA1, AT2G26520, MIR777, PETE1,
AT1G13670, AT3G17770, GDPD2, AT5G28765, CYP86A8, FBW2, AT1G59950, AT5G16200, AT5G15500, ECP63, AT4G18690, ftsh3, IAA19, AT4G19950, AT2G13463, AT2G43960, AT3G08670, ANNAT1, AT2G41270, ESC, AT2G40400, LEA7, ILP1, HVA22K, IAA20,
AT3G01520, AT1G03440, AT4G10500, AT1G77370, BRG3, AT1G53200, AT5G25340, AT3G30405, UGT78D3, AT1G61370, CKX7, AT5G36210, AT2G20690, GAE1, AT1G10865, SKIP1, AT5G11500, AT5G09760, BBX10, AT3G58030, AT3G11530, CIPK20, CYP702A8, LFY, IRX9-L,
AT3G13670, ECI1, AT1G70550, NUDT8, CYP86A7, SRS7, AT4G29390, AT2G28080, AT3G06670, AT1G15330, RHA1B, AT5G17165, ILA, AT5G01080, FRS11, CYP707A3, LUP1, AT2G13410, AT5G22160, PP2CG1, AT1G43300, AMT1;2, AT4G14622, AT1G47860, AT5G25265,
AT3G57990, AT5G55560, AT5G67430, Cand7, AT1G43502, HCF136, AT4G30620, RAB18, AT1G68490, ALDH2C4, AT5G05570, AT4G01865, AT5G30584, AT5G07360, AT5G65440, AQI, AT4G03300, MYB99, AT4G11845, PDIL1-1, AT4G07334, XTH7, BBX15, ERS2, VIM1,
AT3G60040, LEC2, AT3G16280, FAO3, Lhca6, AT3G04000, AT2G15110, AT1G70590, AT1G29060, APS1, AT5G65500, FED A, AT4G21260, AT1G28640, ATPC1, ORG1, AT3G42796, AT2G32415, AT1G42480, AT5G02090, AT2G05550, EIF3G1, AT3G28410, AT5G57345, IQD22,
TRFL1, AUF1, AT1G27030, AT3G62990, ZFP5, AGL19, ASE3, AT4G24790, AT4G39986, AT2G33630, AT3G43270, FUS9, AT5G58620, BIM2, LPA3, AT5G02660, SKOR, AT5G45580, AtS40-3, BAM2, WRKY14, AT1G69910, GLYI4, AT4G13470, AT5G63520,
CEJ1, SAG20, ATLIG4, ETFQO, AT3G11415, AT2G29660, AT5G44020, AT1G27090, AT5G56120, UGT84A1, PGSIP8, AT4G04653, SAG29, BGAL10, AT5G28200, AT1G15800, SBP1, AT3G15530, AT3G11920, TET5, GA2OX4, AT1G36620, CYP86A1, AT3G11320, AT1G72200,
AT1G55550, AT2G27940, AT4G13580, AT1G46840, AT1G27671, CYP78A8, AT3G50790, AT1G11970, AT3G17950, AT5G39520, AT5G65130, SPHK2, AT5G16410, AT1G48100, NS1, AT4G38810, AT2G44280, AT3G15251, AT4G33540, AT2G47670, AT1G05910, AT3G27680, bHLH071, AUG2, AT4G39610,
ICK1, AT2G31520, AT1G67310, AT1G67856, SAH7, EDS16, HB25, AT2G34540, AT3G33205, AT2G13115, ELF9, IWS1, PEN2, AT1G21790, AT3G44326, AT4G24050, PAO2, AT3G07350, G18E, AT3G27270, SIP2, PYL6, ATSDI1, ATPP2-B3, scpl39,
AT2G44920, AT5G55180, WAT1, EPR1, AT3G42786, AT3G19690, AT5G03890, AT1G04320, PHT1;8, ERD10, CHY1, PRR9, BT1, AT1G56210, AT3G19540, AT5G59210, AT5G17262, AT1G27990, AT3G01350, RXW8, XND1, AT5G02950, FMO GS-OX4, SEC61 BETA, GAMMA-VPE,
AT1G27100, AT3G29075, FMA, AT5G02021, AT1G35360, AT5G47590, TIL, SAC8, AT2G03740, AT2G03810, AT2G05270, AT1G43580, AT4G05071, PYL7, KIN2, AT5G23280, KCS6, CRF10, AT4G01671, AT1G07650, DJ1A, ILR2, AT5G32002, AATP1, PLA-I{gamma}1,
AT2G35880, AT3G11580, AT1G02670, AT3G03790, AT1G56423, HTA13, AT2G40230, AT2G38740, KT2/3, AT1G54870, AT2G20250, AT5G06980, AT1G10350, AT5G63941, AT1G57860, KING1, AT4G15040, CDT1B, AT3G29310, AT5G27238, AT2G18560, PLA-I{beta]2, PDLP4, AT1G14345, AT2G12400,
AT3G29640, NPY3, MYB116, UGP1, AT3G42590, OFP12, AP2, AT4G26120, AT3G56750, AT1G01250, TBP1, AT5G36100, ATL9, pPLAIIIbeta, AT5G04120, ABCG1, AT5G10730, AT2G42140, AT5G12930, LBD37, AT1G12810, AT4G18000, AT5G40490, DOF1, PUB19,
ACR8, MDAR1, AT3G44950, HCF109, GA3OX2, DUF6, DAL1, AT1G77810, AT3G07150, SCRM2, TTG2, ACD2, PUM5, ABCG18, AT3G56030, AT1G73860, AT5G51110, AT4G24805, FH6, AT2G17500, AT1G52330, AT2G10210, AT4G23432, AT2G14247, AT4G20760,
CHAT, OBP1, AT1G38149, NIA1, CYP89A2, AT4G10510, HA11, AT2G01031, CYP710A4, MEE62, AT5G54300, MIR406, AT5G21100, AT3G08030, AT2G43340, ABCG34, VAMP712, ANAC026, ATP-PRT2, AT4G15140, BRCA2(IV), WOX5, CRF4, RD28, AT5G32470,
AT3G55573, AT5G43870, ABCB3, AT3G01513, AT5G26010, AT5G37160, AT4G33905, AT5G20700, AT2G27440, AT4G29103, AT1G17940, SCL3, AT4G32870, AT5G64180, AT3G14067, BGLU44, ATL63, AT5G40860, AT5G04090, AT3G06210, AT1G08340, AT3G01630, AT5G24580, AT1G18090, AT2G13080,
AT4G16380, AT4G02005, AT2G21780, MYB12, CAC1, AT2G39950, AT1G49960, AT3G29220, ROPGAP3, AT3G08780, MYB2, RD20, WRKY28, AT2G32150, ATH13, AT3G28590, AT3G48390, ECA4, WUS, FLC, AT4G37022, AT1G69030, AT3G11420, CHX17, AT3G50030,
GPAT6, AT3G11405, NRAMP3, AGP1, CYP77B1, AT2G27180, ZIP5, TBP2, AT2G47740, NGA1, TAT7, AT5G58090, AT1G76720, UGT87A2, AT3G23900, AT4G15545, MPK7, NAGK, ZFP6, AT4G13530, AT5G51560, PIF4, AT2G04845, AT3G42794, AT2G40480,
KIN10, HAM3, NAC3, LP1, GRF8, AT1G80570, AT5G64170, HAT22, AT2G41840, AT4G22592, AT3G28430, MYB97, AT3G20340, AT5G57100, SYP73, AT1G26380, AT5G57750, AT1G04140, G2484-1, RD22, AT1G27620, AT3G49820, AT4G26810, AT2G25770, AT4G05470,
AT3G26770, AT2G36145, GDU1, AT2G45412, AT2G13440, HAT2, AT5G36300, RBOHA, AT4G23530, AT3G53190, AT1G01500, TET9, AT5G27760, ERD2, AT1G32910, AAPT1, AT2G03580, AT3G50230, AT1G02460, ABCI21, AT1G68620, AT2G38660, AT1G35980, AT5G55580, AT1G11670,
SHOT1, AT3G05675, ATMAP65-6, MPK5, GATA19, PUM20, CALS1, MAPKKK16, PIL6, LACS8, AT5G10670, ESK1, AT1G70480, AT5G57785, HEC1, TAF4, AT5G18460, AT1G12500, AT5G53270, AT5G63700, AT1G49450, RKF3, AT5G18980, VRN5, AT1G11090,
FLA21, AT1G32880, SVR3, CYP78A9, BEH2, AT4G26770, AT4G02540, AT2G27310, SGR2, AT3G15670, DHDPS2, LRP1, AGY1, SLK1, HAT14, RAP2.4, AT1G78210, IDD11, BBX28, NAC060, AT5G45730, TTL3, DSEL, PLDBETA2, AT4G35160,
AT3G24190, AT4G04175, AT5G01850, NPR3, AT1G75060, STP2, YUC6, XBAT35, UGT85A4, SULTR3;2, AT3G11325, AT3G30715, AT4G31310, AT5G01420, AT3G43710, AIRP2, AT1G10530, DFR, LBD4, AT1G18120, AT4G00810, AT3G43358, AT3G30416, BBX27, AT3G06570,
AT1G20940, NBS1, AT1G48210, AT4G29950, AT1G30660, AT1G48220, AT5G07030, FBP, AT3G57900, ABCF1, CAB2, AT4G31340, AT3G20170, AT5G57460, AT5G66120, MO1, AT2G13150, AT1G14490, AT3G28690, PSBTN, CYP706A7, AT3G42922, AT3G20898, CCA1, IDD1,
SPS1, AT1G78020, AT3G33055, AT5G56190, AT2G24440, AT2G05430, AT4G14720, AT1G12630, AT1G12030, AT3G57400, MRN1, AT5G50360, MSL2, TRM6, AT4G11350, PHI-1, HAM2, MBD7, AT1G19230, AT5G18610, AT2G21390, MEE31, RHD1, AT5G54530, AT1G68440,
RTFL16, AT3G13310, XIP1, PSBP-2, SRS4, AT1G01300, AT1G12990, AT4G06548, AT2G46630, Lhca5, AT3G42430, AT1G24580, AT2G45300, CRU2, AT1G29640, AT5G21280, AT5G08230, AT4G00300, AT4G14900, MIPS2, BRX-LIKE3, AT3G22550, AT1G49830, AT1G52855, AT5G46390,
AT5G48270, GAMMA CA3, AT5G53010, AT3G61690, AT2G33680, CYTC-2, emb2731, FP3, AT5G43000, AT5G63380, SHR, AT5G59990, AT3G18362, CSN5B, AT1G15190, AT2G05160, AT4G16540, AT2G21500, AT1G47300, ATCSLA09, PAP16, AT2G19790, AT1G77640, AT1G36430, AT1G09980,
ATL3, EMB2765, HUB2, MSRB1, ERD9, COR413-PM2, UGT74D1, AT5G45475, AT3G21290, XTH15, CRK14, IAA30, ADH1, RUP1, AT5G27480, COPT2, AT1G41790, AIR12, RLP16, AT5G20740, ARR4, AT5G17750, MAD1, MYB3, AT2G46640,
AT2G20670, AT3G61826, AT4G29980, AT2G07000, AT4G14420, NAC069, AT5G34839, AT1G04360, AT3G21460, ZW9, EMB2421, SUVR4, AT2G40910, RBCS3B, ATGSTF13, AT1G63420, AT3G26782, WRKY8, AT3G51070, AT5G03490, NIG1, AT1G18280, AT3G03170, AT1G34340, AT3G43830,
AT3G25950, AT4G36700, APX2, FUT4, AT1G13370, AT4G39700, AT2G20470, AT1G32710, AT3G62110, AT3G52610, AT1G52565, AT1G66890, AT5G11550, AT5G19970, AT3G07510, AT1G77220, AT3G30580, HB6, AT5G67410, AT5G58930, AT5G40855, arpc2b, ATG8E, AT3G15830, AT3G45820

Transcription factor: ABI5 (AT2G36270)
